Hodgkin lymphoma
Homo sapiens, miEAA, MNDR precursor

microRNAs (62):
hsa-mir-96, hsa-let-7c, hsa-mir-92a-2, hsa-mir-18a, hsa-let-7a-2, hsa-mir-9-1, hsa-mir-376c, hsa-mir-138-1, hsa-mir-127, hsa-let-7d, hsa-mir-302c, hsa-mir-21, hsa-mir-92a-1, hsa-let-7b, hsa-mir-27a, hsa-mir-182, hsa-mir-16-2, hsa-mir-17, hsa-mir-24-2, hsa-mir-302a, hsa-mir-193a, hsa-mir-30c-1, hsa-mir-140, hsa-mir-520a, hsa-mir-181c,
hsa-mir-367, hsa-mir-185, hsa-mir-330, hsa-mir-186, hsa-mir-30b, hsa-mir-26b, hsa-mir-200a, hsa-mir-325, hsa-mir-216a, hsa-mir-205, hsa-let-7a-3, hsa-let-7e, hsa-mir-302b, hsa-mir-198, hsa-mir-106b, hsa-mir-183, hsa-mir-124-1, hsa-mir-20a, hsa-mir-107, hsa-mir-9-2, hsa-mir-154, hsa-mir-19a, hsa-mir-128-2, hsa-mir-326, hsa-mir-16-1,
hsa-let-7g, hsa-mir-128-1, hsa-mir-24-1, hsa-mir-106a, hsa-let-7a-1, hsa-mir-150, hsa-mir-9-3, hsa-mir-19b-2, hsa-mir-30a, hsa-mir-19b-1, hsa-mir-134, hsa-mir-155
